# pyrimidine nucleotide-sugar transmembrane transporter activity

Organism: Danio rerio
Source: Gene Ontology annotations
Aspect: molecular function
Evidence codes: IEA electronic annotation; ISS sequence or structural similarity

Enables the transfer of a pyrimidine nucleotide-sugar from one side of a membrane to the other. Pyrimidine nucleotide-sugars are pyrimidine nucleotides in glycosidic linkage with a monosaccharide or monosaccharide derivative.

Genes annotated directly (4):
- slc35a4 (solute carrier family 35 member A4): enables, IEA
- slc35a2 (solute carrier family 35 member 2): enables, IEA
- slc35a5 (solute carrier family 35 member A5): enables, IEA; ISS
- slc35a3a (solute carrier family 35 member A3a): enables, IEA

Further genes annotated to more specific terms (3):
- slc35b4 (solute carrier family 35 member B4)
- slc35b1 (solute carrier family 35 member B1)
- slc35d1b (solute carrier family 35 member D1b)

Identifier: GO:0015165
Parent terms: is a nucleotide-sugar transmembrane transporter activity
Child terms with annotated genes: UDP-galactose transmembrane transporter activity (2); UDP-glucose transmembrane transporter activity (1); UDP-glucuronate transmembrane transporter activity (1); UDP-N-acetylglucosamine transmembrane transporter activity (2); UDP-N-acetylgalactosamine transmembrane transporter activity (1); UDP-xylose transmembrane transporter activity (1)
